Phenotype: Chronic acidosis
Species: Homo sapiens
Database: Human Phenotype Ontology gene annotations
Description: Longstanding abnormal acid accumulation or depletion of base.
Identifier: HP:0012468
Parent terms: is a Acidosis
Child terms with annotated genes: Chronic metabolic acidosis (1); Chronic lactic acidosis (2); Chronic respiratory acidosis (1)

Genes with this phenotype in their diseases (1):
- SLC2A2 (solute carrier family 2 member 2): glycogen storage disease due to GLUT2 deficiency (OMIM:227810)

Further genes annotated to more specific terms (4):
BCS1L, CRELD1, GSS, PDHA1
